ICD10:Q822
Homo sapiens, DISEASES (Jensen lab), knowledge channel; confidence from 1 to 5

Genes annotated directly: confidence 5, MedlinePlus (6):
- TET2 (tet methylcytosine dioxygenase 2)
- DNMT3A (DNA methyltransferase 3 alpha)
- RUNX1 (RUNX family transcription factor 1)
- ASXL1 (ASXL transcriptional regulator 1)
- SRSF2 (serine and arginine rich splicing factor 2)
- KIT (KIT proto-oncogene, receptor tyrosine kinase)
